Kinase: CDK18 (cyclin dependent kinase 18)
Species: Homo sapiens
Database: KEA3, PhosphoSitePlus 2021 library
Content: substrates from PhosphoSitePlus

Substrates (1):
RB1
